GO term: channel activity
Species: Macaca mulatta
Database: Gene Ontology annotations
Description: Enables the energy-independent facilitated diffusion of a solute through a transmembrane aqueous pore or channel. Stereospecificity is not exhibited but this transport may be specific for a particular molecular species or class of molecules.
Identifier: GO:0015267
Synonyms: channel/pore class transporter activity; nonselective channel activity
Parent terms: is a passive transmembrane transporter activity
Child terms with annotated genes: monoatomic ion channel activity (418); ammonium channel activity (6); water channel activity (14); glycerol channel activity (5); methylammonium channel activity (1); urea channel activity (2); wide pore channel activity (31); gated channel activity (301); narrow pore channel activity (18); hydrogen peroxide channel activity (2); bicarbonate channel activity (3)
Aspect: molecular function
Further genes annotated only to more specific terms: 440
Evidence codes: IBA biological aspect of ancestor; IEA electronic annotation; ISS sequence or structural similarity

Genes annotated directly (3):
- BAX (BCL2 associated X, apoptosis regulator): enables, IBA; ISS
- MPV17 (mitochondrial inner membrane protein MPV17): enables, IBA; IEA
- BCL2 (BCL2 apoptosis regulator): enables, IBA; IEA

Genes annotated directly: enables, IEA (25):
- AQP1 (aquaporin 1)
- AQP10 (aquaporin 10)
- AQP11 (aquaporin 11)
- AQP12 (aquaporin 12)
- AQP2 (aquaporin 2)
- AQP3 (aquaporin 3)
- AQP4 (aquaporin 4)
- AQP5 (aquaporin 5)
- AQP6 (aquaporin 6)
- AQP7 (aquaporin 7)
- AQP8 (aquaporin 8)
- AQP9 (aquaporin 9)
- BEST1 (bestrophin 1)
- BEST2 (bestrophin 2)
- BEST3 (bestrophin 3)
- BEST4 (bestrophin 4)
- CHRNB1 (cholinergic receptor nicotinic beta 1 subunit)
- CHRNG (cholinergic receptor nicotinic gamma subunit)
- LOC100425888
- MINDY4 (MINDY lysine 48 deubiquitinase 4)
- MIP (major intrinsic protein of lens fiber)
- PANX1 (pannexin 1)
- PANX2 (pannexin 2)
- PANX3 (pannexin 3)
- TRPA1 (transient receptor potential cation channel subfamily A member 1)

Genes annotated directly: enables, IBA (8):
BAK1, BCL2A1, BCL2L1, BCL2L10, BOK, LOC114675515, LOC713572, MCL1
